# Familial Primary Pulmonary Hypertension

Organism: Homo sapiens
Source: Harmonizome dataset DisGeNET Gene-Disease Associations
Set type: disease
Association: gene-disease associations curated from genetic association studies
Measurement: genetic association by data aggregation from genome-wide association and other genetic association studies

Genes (28):
ACVRL1 AQP1 ATP13A3 BMPR2 CAV1 CXCL8 EDNRB EIF2AK4 ENG FBN1 FLNA GDF2 HBG2 HDAC1 HDAC4 HDAC5 IL6 KCNK3 PAH PLA1A PRM3 SMAD1 SMAD4 SMAD9 SOX17
SRC TBX4 TGFB1

Link: https://www.disgenet.org/browser/0/1/0/C0340543
